Organism: Homo sapiens
Source: Harmonizome dataset Pathway Commons Protein-Protein Interactions
Set type: interacting protein
Association: protein-protein associations from low-throughput or high-throughput protein-protein interaction data
Measurement: association by data aggregation

Genes (971):
ABCF1, ABR, ABT1, ACAP2, ACLY, ACOT11, ACTN4, ADAM10, ADD3, ADRM1, AGK, AHNAK, AIDA, AIMP1, AIMP2, AKT1S1, ALYREF, ANKRD11, ANXA1, ANXA11, ANXA2, ANXA3, ANXA4, ANXA5, ANXA6,
ANXA7, ANXA9, AP1G1, AP1M2, AP2A1, AP2B1, AP3D1, API5, APOBEC3C, ARAP1, ARCN1, ARF1, ARF4, ARHGAP35, ARHGAP8, ARHGEF10L, ARHGEF2, ARL1, ARL2, ARL6IP1, ARL8A, ASAH1, ASCC3, ASF1A, ASPH,
ASPSCR1, ATG5, ATG7, ATIC, ATM, ATP6V0C, ATP6V0D1, ATP6V1A, ATP6V1B2, ATP6V1C1, ATP6V1C2, ATP6V1D, ATP6V1E1, ATP6V1G1, ATP6V1H, AZU1, BANF1, BAZ1A, BAZ1B, BCAP29, BCAP31, BCCIP, BCLAF1, BET1, BIN1,
BLOC1S5, BLOC1S6, BLTP3A, BTRC, BUD23, BUD31, BYSL, C19orf53, C1QBP, CAB39, CACYBP, CADPS2, CALR, CAMK2G, CAMSAP3, CANX, CAPRIN1, CASK, CCAR1, CCDC50, CCDC59, CCND1, CDC42, CDC42BPB, CDC5L,
CDIPT, CDK1, CDK2, CDK4, CDK5, CELF2, CENPV, CFAP410, CFL1, CGGBP1, CHCHD1, CHD3, CHD4, CHMP1A, CHMP1B, CHMP2A, CHMP5, CHP1, CIRBP, CISD2, CKAP5, CLTA, CLTC, CMSS1, CNBP,
CNN2, CNP, CNPY3, COG3, COG4, COLGALT1, COMMD3, COPB1, COPB2, COPE, COPG1, COPZ1, CPNE1, CPNE3, CPSF1, CPSF2, CPSF3, CPSF6, CPSF7, CRCP, CSDE1, CSNK1A1, CSNK1D, CSNK2A2, CSTF2,
CTCF, CTNNB1, CTNND1, CTSG, CUL1, CUL2, DARS1, DAZAP1, DBR1, DCTN2, DCTN3, DDB1, DDB2, DDX1, DDX17, DDX18, DDX21, DDX39B, DDX3X, DDX42, DDX47, DDX5, DDX54, DDX55, DDX56,
DDX6, DGKK, DGKQ, DHX15, DHX16, DHX38, DHX8, DHX9, DIAPH1, DIDO1, DIS3, DNAH1, DNAJC9, DNM2, DNMBP, DNMT1, DNMT3A, DNMT3B, DOCK1, DOCK5, DOCK6, DRG1, DST, DUS3L, DUSP3,
DYNC1H1, DYNC1I2, DYNC1LI2, ECSIT, EEF1E1, EFTUD2, EHD1, EHD4, EHHADH, EHMT2, EIF2B1, EIF2B2, EIF2B3, EIF2B4, EIF2B5, EIF2D, EIF2S1, EIF2S2, EIF2S3, EIF3A, EIF3B, EIF3C, EIF3D, EIF3E, EIF3F,
EIF3G, EIF3H, EIF3I, EIF3K, EIF3L, EIF3M, EIF4B, EIF4G1, EIF4H, ELAVL1, ELMO3, ELOC, EMG1, EML4, EPB41L2, EPHA2, EPRS1, EPS8, EPS8L2, EPS8L3, ERGIC1, ERGIC3, ERH, ERLIN1, ERLIN2,
ESF1, EWSR1, EXOC1, EXOC2, EXOC3, EXOC4, EXOC5, EXOC6, EXOC7, EXOC8, EXOSC6, EZH2, FASTKD2, FBL, FEM1A, FEM1C, FGD4, FGFBP1, FHOD1, FIP1L1, FLNB, FLOT1, FN1, FNBP1L, FRMPD3,
FUBP1, FUS, FXR1, G3BP1, G3BP2, GAA, GAPDH, GBF1, GDI2, GEMIN5, GIGYF2, GLUD1, GLYR1, GMPS, GNA11, GNAI1, GNAI2, GNAI3, GNAS, GNB1, GOLIM4, GOLPH3, GOPC, GOSR1, GOSR2,
GPKOW, GPRC5A, GRB2, GRB7, GRIPAP1, GRWD1, GSK3B, GTF2B, GTF2E1, GTF2I, GTPBP1, GUF1, H1-0, H1-10, H1-2, H1-4, H1-5, H2AC4, H2BC1, H2BC3, H3-3A, H3-4, H3C15, H3C2, H4C6,
HADHB, HARS1, HARS2, HCFC1, HDAC1, HDAC2, HDLBP, HEXIM1, HGS, HKDC1, HLA-C, HMGB1, HMGB2, HMGB3, HNF4A, HNRNPA0, HNRNPA1, HNRNPA2B1, HNRNPA3, HNRNPAB, HNRNPD, HNRNPDL, HNRNPH1, HNRNPK, HNRNPL,
HNRNPLL, HNRNPM, HNRNPR, HNRNPU, HOOK1, HP1BP3, HSD17B4, HSPA1B, HSPA8, HSPA9, HTT, IARS1, IGF2BP1, IGF2BP2, IGF2BP3, IK, ILF2, ILF3, ILKAP, IMP3, IPCEF1, IQGAP1, IQGAP2, IQGAP3, IST1,
JAK1, KARS1, KAT5, KCNAB2, KDM3A, KHDRBS1, KHSRP, KIF1A, KIF20B, KIF2A, KIF4A, KIF5B, KIFC1, KLC1, KLC2, KLC4, KLF16, KPNA2, LAMP1, LARP1, LARS1, LDHA, LDHB, LGMN, LGR5,
LIG3, LIN28B, LIN7C, LMO7, LONP1, LRCH4, LRP10, LRPPRC, LRRC47, LRRC59, LSM1, LSM14A, LSM2, LSM3, LSM6, LSM7, LUC7L, LUC7L2, LUC7L3, LYZ, MACF1, MAD2L1, MAP1S, MAP2K3, MAP2K4,
MAP4, MAP4K4, MAPK1, MAPK14, MAPK3, MAPK7, MAPK8, MAPK8IP3, MAPKAPK3, MAPRE1, MARCKS, MARK2, MARS1, MATR3, MAZ, MCM2, MCM3, MCM5, METTL1, METTL17, MGME1, MGMT, MNDA, MOGS, MOSPD2,
MPG, MPO, MRM1, MRPL16, MRPS12, MRPS2, MRPS23, MRPS28, MRPS9, MSH2, MSH3, MSH6, MTDH, MTHFD1, MTHFD1L, MTOR, MVP, MYBBP1A, MYH9, MYO7B, MYOF, NAA38, NAPG, NARS1, NARS2,
NCAPG, NELFB, NIBAN2, NME2, NMT1, NOB1, NOC4L, NONO, NOP56, NOP9, NRAS, NRBP1, NSF, NSMCE3, NSRP1, NSUN2, NUCLEOLIN, NUDC, NUDT21, NUP50, NXF1, OSBP, OSBPL10, PABPC1, PABPC4,
PABPN1, PARP1, PARP2, PBXIP1, PCBP1, PCBP2, PDCD4, PDCD5, PDCD6, PDCD6IP, PDS5A, PDS5B, PECR, PEG10, PEG3, PES1, PGAM5, PGD, PHB1, PHB2, PIK3C2B, PIK3R1, PIN1, PIP4K2A, PITPNA,
PITPNB, PKN2, PLA2G4A, PLA2G4B, PLEC, PLEK2, PLEKHA2, PLEKHA5, PLEKHA7, PLEKHF2, PLEKHG3, PLEKHH1, PLIN3, PLK1, PLS1, PML, PNKP, PNO1, POLB, POLD1, POLD2, POLD3, POLDIP3, POLG, POLG2,
POLR1C, POLR1D, POLR2C, POLR2E, POLR2H, POLR3A, POLR3B, POLR3C, POLR3D, POLR3E, POLR3F, POLR3H, POLRMT, POP4, PPM1A, PPP1CA, PPP1CB, PPP1R7, PPP1R9B, PPP2CA, PPP4R3A, PPP5C, PRAF2, PRKAB1, PRKACA,
PRKAG1, PRKAR2A, PRKCD, PRKCI, PRKDC, PRMT1, PRP4K, PRPF19, PRPF31, PRPF8, PRRC2A, PSEN1, PSPC1, PTBP1, PTBP3, PTK2, PTP4A1, PTPN1, PUF60, PUS1, PUS7, PUS7L, QARS, RAB10, RAB11B,
RAB13, RAB14, RAB17, RAB18, RAB19, RAB1A, RAB21, RAB23, RAB2A, RAB33B, RAB35, RAB3GAP1, RAB43, RAB5A, RAB5B, RAB5C, RAB6A, RAB7A, RAB8A, RAB9A, RABAC1, RABEP1, RABL3, RABL6, RAC1,
RACGAP1, RACK1, RALA, RALB, RAN, RANBP1, RANBP17, RANGAP1, RAP1A, RAP1GDS1, RAP2B, RAPGEF4, RARS1, RASAL3, RASL11A, RB1, RBM12, RBM14, RBM15, RBM22, RBM26, RBM27, RBM28, RBM3, RBM39,
RBM4, RBM42, RBMX, RBX1, RECQL, RFC1, RFC2, RFC3, RFC4, RFC5, RHEB, RHOA, RHOT1, RHOT2, RIF1, RIMS1, RINT1, RMND1, RNASE3, RNASEH1, RNF2, RNF4, RNMT, RPA1, RPA2,
RPA3, RPL17, RPL19, RPL22, RPL23, RPL23A, RPL24, RPL26, RPL26L1, RPL27A, RPL3, RPL31, RPL32, RPL35, RPL36A, RPL37, RPL38, RPL4, RPL8, RPN1, RPP30, RPP38, RPS10, RPS11, RPS12,
RPS13, RPS14, RPS15A, RPS17, RPS18, RPS2, RPS23, RPS24, RPS25, RPS26, RPS27, RPS28, RPS29, RPS3, RPS3A, RPS4X, RPS4Y1, RPS6, RPS6KA5, RPS7, RPS8, RPS9, RRAS2, RSF1, RSL1D1,
RSU1, RTCA, RTCB, RTN3, RTRAF, RUVBL1, RXRB, SACM1L, SAR1A, SART1, SCAMP1, SCAMP2, SCAMP3, SCARB2, SCFD1, SCFD2, SCP2, SDF4, SEC22B, SEC23A, SEC31A, SEC61A1, SEC61B, SEL1L, SEPTIN10,
SEPTIN11, SEPTIN14, SEPTIN2, SEPTIN7, SEPTIN8, SEPTIN9, SERBP1, SF3B1, SF3B2, SF3B3, SF3B5, SFPQ, SFT2D3, SGK3, SHB, SHMT2, SIGMAR1, SKP1, SLC25A33, SLC30A9, SLIRP, SMAD2, SMAD4, SMARCAL1, SMC1A,
SMC2, SMC3, SMC4, SMU1, SMURF2, SNAP23, SND1, SNF8, SNPH, SNRNP200, SNRNP70, SNRPA1, SNRPB2, SNRPC, SNRPD1, SNRPD2, SNRPD3, SNX1, SNX12, SNX13, SNX14, SNX2, SNX3, SNX4, SNX5,
SOX15, SPATS2L, SPECC1L, SPTBN1, SREK1, SRP14, SRP9, SRRT, SRSF1, SRSF11, SRSF2, SRSF3, SRSF4, SRSF5, SRSF6, SRSF7, SRSF9, SSB, SSBP1, STAG1, STAM, STAMBPL1, STARD10, STARD5, STAT1,
STAT3, STEAP3, STOML2, STRAP, STX12, STX16, STX17, STX18, STX3, STX4, STX5, STXBP2, STXBP3, SUB1, SUMO2, SUPT4H1, SUPT5H, SUV39H1, SUZ12, SWAP70, SYK, SYNCRIP, SYNE2, SYNJ2BP, TAF15,
TAGLN2, TAP1, TAP2, TARDBP, TARS2, TBC1D4, TCEAL1, TCEAL2, TCEAL4, TEC, TFAM, TFB2M, TFPI, TFRC, THRAP3, THUMPD1, THYN1, TIA1, TIAL1, TIPIN, TJP1, TJP2, TLN1, TLN2, TM9SF1,
TMED10, TMEM214, TNFAIP8, TOM1, TOP1, TOX4, TP53BP2, TPX2, TRAPPC3, TRAPPC4, TRIM24, TRIM25, TRIM28, TRMT112, TRMT2A, TRMT6, TRMT61A, TRRAP, TSLIG2, TSLIG3A, TSLIG3B, TSN, TTN, TUBB, TXLNA,
TXLNG, TXN, U2AF1, U2AF2, UBA52, UBAP2L, UBC, UCHL3, UHRF2, ULK3, UNC93B1, URGCP, USE1, USH1C, USP10, USP11, USP39, USP7, USP8, USP9X, VAC14, VAMP3, VAMP7, VAMP8, VAPA,
VAPB, VASP, VAV2, VIPAS39, VPS16, VPS18, VPS25, VPS26A, VPS28, VPS29, VPS33A, VPS33B, VPS35, VPS36, VPS37B, VPS4A, VPS4B, VPS51, VTA1, VTI1A, WASF2, WASHC2A, WASL, XPA, XPO4,
XPO7, XPOT, XRCC1, XRCC5, XRCC6, XRN2, YBX1, YBX3, YTHDF2, YTHDF3, ZC2HC1A, ZC3H15, ZC3H4, ZC3HAV1, ZFP91, ZFPL1, ZFYVE1, ZNF787, ZW10, ZWILCH, ZWINT

Gene list: UHRF1
ubiquitin-like with PHD and ring finger domains 1. This gene encodes a member of a subfamily of RING-finger type E3 ubiquitin ligases. The protein binds to specific DNA sequences, and recruits a histone deacetylase to regulate gene expression. Its expression peaks at late G1 phase and continues during G2 and M phases of the cell cycle. It plays a major role in the G1/S transition by regulating topoisomerase IIalpha and retinoblastoma gene expression, and functions in the p53-dependent DNA damage checkpoint. It is regarded as a hub protein for the integration of epigenetic information. This gene is up-regulated in various cancers, and it is therefore considered to be a therapeutic target. Multiple transcript variants encoding different isoforms have been found for this gene. A related pseudogene exists on chromosome 12. [provided by RefSeq, Feb 2014] (NCBI Entrez Gene Database, 29128)
Link: http://www.ncbi.nlm.nih.gov/gene/29128
